embryonic axis specification (GO:0000578)
Danio rerio, FishEnrichr library GO Biological Process 2018

Set type: genes annotated to a Gene Ontology biological process

Genes (14):
- rap1b (RAP1B, member of RAS oncogene family)
- prdm1a (PR domain containing 1a, with ZNF domain)
- foxd5 (forkhead box D5)
- itga5 (integrin subunit alpha 5)
- foxh1 (forkhead box H1)
- mespaa (mesoderm posterior aa)
- cactin (cactin)
- mespbb (mesoderm posterior bb)
- mespab (mesoderm posterior ab)
- ripply1 (ripply transcriptional repressor 1)
- ndr1 (nodal-related 1)
- ripply2 (ripply transcriptional repressor 2)
- mespba (mesoderm posterior ba)
- ctnnb1 (catenin beta 1)
